Dystonia Disorders
Homo sapiens, Enrichr library DisGeNET

Set type: genes associated with a disease
Resource: https://www.disgenet.org

Genes (133):
ACTB, COX20, THAP1, MTG1, PKLR, HSPA8, SCP2, PNPLA2, CIZ1, PANK2, AAAS, PLA2G6, CSF2, MT-ND1, ALG1, ATP1A3, SLC6A8, SF3B1, FA2H, TIMM8A, APP, NIF3L1, GCDH, ANPEP, GSN,
PNKD, GNB1, DYT17, DYT7, RBBP6, HLA-DRB1, HLA-DQB1, TET2, ALDH5A1, ATP2B4, DRD2, SLC20A2, ADCY5, DRD1, TSEN54, TRAF3, GLRA1, TUBB4A, TUBB3, GABRB3, DNAJC12, APOE, ARX, SEMA6A, DRD5,
TH, ATCAY, ATXN1, PINK1, ATM, POTEF, DBH, HLA-B, LRRC7, GCH1, SLC2A1, ALS2, ATP7B, GCNA, PAFAH1B1, WDR45, MT-ND6, LAMC2, DCAF17, BNIP2, TOR1B, TOR1A, ATXN2, ABCB6, ANO3,
PRKRA, TRIO, ASXL1, CACNA1A, NELFE, TAF1, NKX2-1, DST, PDHA1, GLB1, TBP, SETX, YWHAE, MCF2L, PRRT2, TOR1AIP1, AAA1, DPEP1, EIF2AK2, SLC6A3, APTX, TOR1AIP2, SGCE, GABRG2, LRRK2,
GRM5, EMD, CACNA1B, DBT, BDNF, BCAP31, SCN8A, SLC19A3, GNAL, KCTD17, PRKN, PLEKHG2, SUCLA2, SLC30A10, ATXN3, PRMT2, PRKCG, COL6A3, ADAR, DNAH8, SCNM1, CRH, HEXA, LY6E, RIMS2,
LRP2, DYT15, GABRA1, PENK, HPCA, SERAC1, KMT2B, CCDC62
